# autosomal dominant intellectual developmental disorder 23

Organism: Homo sapiens
Source: Alliance of Genome Resources disease annotations
Evidence codes: IAGP association of genotype and phenotype

An autosomal dominant intellectual developmental disorder that has material basis in an autosomal dominant mutation of the SETD5 gene on chromosome 3p25.3.

Associated genes (1):
- SETD5 (SET domain containing 5): implicated, IAGP

Identifier: DOID:0070053
Synonyms: autosomal dominant mental retardation 23; autosomal dominant non-syndromic intellectual disability 23; CORNELIA DE LANGE-LIKE SYNDROME; INTELLECTUAL DISABILITY-FACIAL DYSMORPHISM SYNDROME DUE TO SETD5 HAPLOINSUFFICIENCY; MRD23
Parent terms: is a autosomal dominant intellectual developmental disorder
